Gene set: Negative Regulation of Epidermal Cell Differentiation (GO:0045605)
Species: Homo sapiens
Database: Enrichr library GO Biological Process 2026
Set type: genes annotated to a Gene Ontology biological process
Resource: http://www.geneontology.org/

Genes (9):
- REG3A (regenerating family member 3 alpha)
- EXTL3 (exostosin like glycosyltransferase 3)
- GDF3 (growth differentiation factor 3)
- REG3G (regenerating family member 3 gamma)
- OVOL2 (ovo like zinc finger 2)
- HOXA7 (homeobox A7)
- DLL1 (delta like canonical Notch ligand 1)
- SHOC2 (SHOC2 leucine rich repeat scaffold protein)
- SRSF6 (serine and arginine rich splicing factor 6)
